NADP+ biosynthetic process
Aspergillus nidulans FGSC A4, Gene Ontology annotations

The chemical reactions and pathways resulting in the formation of nicotinamide adenine dinucleotide phosphate (NADP+) from NAD+. NADP+ is a coenzyme that interconverts with its reduced form, NADPH, in many redox and biosynthetic reactions.

Identifier: GO:0006741
Synonyms: NADP (oxidized) biosynthesis; NADP (oxidized) biosynthetic process; NADP (reduced) biosynthesis; NADP (reduced) biosynthetic process; NADP anabolism; NADP biosynthesis
Parent terms: is a purine nucleotide biosynthetic process; is a NADP+ metabolic process; is a nicotinamide nucleotide biosynthetic process; is a NAD+ metabolic process
Aspect: biological process
Evidence codes: IBA biological aspect of ancestor; IEA electronic annotation

Genes annotated directly (3):
- ANIA_06824 (putative NAD+ kinase): involved in, IBA; IEA
- ANIA_07666 (putative NAD+ kinase Utr1): involved in, IBA; IEA
- ANIA_08837 (NADH kinase POS5): involved in, IEA
